Thromboangiitis Obliterans
Homo sapiens, Harmonizome dataset HuGE Navigator Gene-Phenotype Associations

OMIM mapping confirmed by DO. [LS]. (Human Disease Ontology, DOID_12918)

Set type: phenotype
Association: gene-phenotype associations by automated GWAS curation
Measurement: genetic association by text-mining

Genes (11):
HLA-DPB1, CD14, F5, MTHFR, EDN1, MYD88, ITGA2B, F2, HLA-DRB1, ITGA2, NOS3
